# ASH2L (ASH2 like, histone lysine methyltransferase complex subunit)

Organism: Homo sapiens
Source: TransmiR v3, ChIP-seq

Level 1: binding at a predicted promoter (83):
hsa-mir-1302-10, hsa-mir-629, hsa-mir-12136, hsa-mir-3621, hsa-mir-124-2, hsa-mir-3913-2, hsa-mir-9-1, hsa-mir-6736, hsa-mir-3913-1, hsa-mir-1843, hsa-mir-10399, hsa-mir-548av, hsa-mir-4708, hsa-mir-2467, hsa-mir-760, hsa-mir-26a-1, hsa-mir-1256, hsa-mir-620, hsa-mir-1243, hsa-mir-1252, hsa-mir-6779, hsa-mir-3124, hsa-mir-6131, hsa-mir-6822, hsa-mir-1258,
hsa-mir-3199-2, hsa-mir-197, hsa-mir-3650, hsa-mir-6513, hsa-mir-101-2, hsa-mir-3674, hsa-mir-4802, hsa-mir-5188, hsa-mir-4660, hsa-mir-7856, hsa-mir-12119, hsa-mir-3671, hsa-mir-4441, hsa-mir-595, hsa-mir-4638, hsa-mir-9902-1, hsa-mir-3126, hsa-mir-550a-1, hsa-mir-101-1, hsa-mir-3165, hsa-mir-130a, hsa-mir-8075, hsa-mir-153-2, hsa-mir-137, hsa-mir-3927,
hsa-mir-5690, hsa-mir-3198-2, hsa-mir-4521, hsa-mir-577, hsa-mir-555, hsa-mir-1302-3, hsa-mir-8082, hsa-mir-4728, hsa-mir-12125, hsa-mir-1180, hsa-mir-4737, hsa-mir-2682, hsa-mir-4436b-1, hsa-mir-1302-2, hsa-mir-4469, hsa-mir-3166, hsa-mir-204, hsa-mir-3199-1, hsa-mir-3194, hsa-mir-6132, hsa-mir-4440, hsa-mir-9902-2, hsa-mir-5707, hsa-mir-4761, hsa-mir-4785,
hsa-mir-6859-2, hsa-mir-3919, hsa-mir-624, hsa-mir-4775, hsa-mir-548f-3, hsa-mir-3646, hsa-mir-1293, hsa-mir-6090

Level 2: binding at a promoter supported by high-throughput data (132):
hsa-mir-1262, hsa-mir-1278, hsa-mir-128-1, hsa-mir-1285-1, hsa-mir-1289-1, hsa-mir-1291, hsa-mir-1296, hsa-mir-1302-11, hsa-mir-1322, hsa-mir-186, hsa-mir-187, hsa-mir-1914, hsa-mir-198, hsa-mir-21, hsa-mir-2110, hsa-mir-2909, hsa-mir-301a, hsa-mir-30a, hsa-mir-30c-1, hsa-mir-30c-2, hsa-mir-30e, hsa-mir-3115, hsa-mir-3121, hsa-mir-3130-2, hsa-mir-3144,
hsa-mir-3146, hsa-mir-3150a, hsa-mir-3158-1, hsa-mir-3192, hsa-mir-320a, hsa-mir-320b-2, hsa-mir-361, hsa-mir-3611, hsa-mir-3614, hsa-mir-3654, hsa-mir-3656, hsa-mir-3662, hsa-mir-3691, hsa-mir-3929, hsa-mir-3939, hsa-mir-4263, hsa-mir-4281, hsa-mir-4295, hsa-mir-4306, hsa-mir-4434, hsa-mir-4438, hsa-mir-4448, hsa-mir-4451, hsa-mir-4457, hsa-mir-4485,
hsa-mir-4498, hsa-mir-4503, hsa-mir-4511, hsa-mir-4515, hsa-mir-4523, hsa-mir-454, hsa-mir-4642, hsa-mir-4644, hsa-mir-4663, hsa-mir-4706, hsa-mir-4707, hsa-mir-4720, hsa-mir-4721, hsa-mir-4727, hsa-mir-4730, hsa-mir-4735, hsa-mir-4742, hsa-mir-4766, hsa-mir-4771-2, hsa-mir-4777, hsa-mir-4782, hsa-mir-4786, hsa-mir-4789, hsa-mir-4795, hsa-mir-4804,
hsa-mir-484, hsa-mir-488, hsa-mir-499a, hsa-mir-5000, hsa-mir-5001, hsa-mir-5006, hsa-mir-5009, hsa-mir-5089, hsa-mir-5091, hsa-mir-5094, hsa-mir-548a-3, hsa-mir-548aw, hsa-mir-548l, hsa-mir-558, hsa-mir-562, hsa-mir-567, hsa-mir-5692b, hsa-mir-5697, hsa-mir-5706, hsa-mir-579, hsa-mir-586, hsa-mir-588, hsa-mir-591, hsa-mir-597, hsa-mir-6125,
hsa-mir-617, hsa-mir-618, hsa-mir-632, hsa-mir-643, hsa-mir-647, hsa-mir-6505, hsa-mir-6506, hsa-mir-6512, hsa-mir-6739, hsa-mir-6755, hsa-mir-6766, hsa-mir-6786, hsa-mir-6801, hsa-mir-6812, hsa-mir-6818, hsa-mir-6831, hsa-mir-6832, hsa-mir-6839, hsa-mir-6859-1, hsa-mir-6859-3, hsa-mir-6862-1, hsa-mir-6862-2, hsa-mir-6866, hsa-mir-6877, hsa-mir-6878,
hsa-mir-7109, hsa-mir-7111, hsa-mir-761, hsa-mir-762, hsa-mir-7851, hsa-mir-877, hsa-mir-933
